Organism: Homo sapiens
Source: Harmonizome dataset GAD Gene-Disease Associations
Set type: disease
Association: gene-disease associations curated from genetic association studies
Measurement: genetic association by data aggregation from genome-wide association and other genetic association studies

Genes (9):
CHIT1 CXCL8 FCGR2A IL6 MBL2 MPO TLR2 TLR4 TNF

Gene list: bacterial infection
disease cluster belonging to disease group infection (Genetic Association Database)
